GPR183
Homo sapiens, miEAA, miRTarBase mature

microRNAs (23):
hsa-miR-106a-5p, hsa-miR-106b-5p, hsa-miR-1245b-3p, hsa-miR-1270, hsa-miR-1303, hsa-miR-17-5p, hsa-miR-20a-5p, hsa-miR-20b-5p, hsa-miR-26b-5p, hsa-miR-27a-5p, hsa-miR-3153, hsa-miR-3682-5p, hsa-miR-4330, hsa-miR-4531, hsa-miR-4668-5p, hsa-miR-4683, hsa-miR-519d-3p, hsa-miR-526b-3p, hsa-miR-571, hsa-miR-620, hsa-miR-6733-5p, hsa-miR-6739-5p, hsa-miR-93-5p
